Regulator: mmu-miR-679-5p
Species: Mus musculus
Database: RegNetwork

Targets (157):
Inmt, Elapor1, Herc4, Msantd3, Kat7, Bap1, Crhbp, Atp5mc3, Chsy3, Gkap1, Pkd2, Coprs, Ace2, Atn1, 1700028K03Rik, Lta, Spata6, Atp5pf, Trim11, Sqle, Dctn2, Kdm2a, Spata4, Clcn3, Crispld1,
Tsc22d1, Gcc1, Slc25a1, Smtnl2, Them5, Csmd3, Fam3c, Ralgps1, 4933413J09Rik, Engase, H2az2, Adgrl2, Nsl1, 4930519G04Rik, Pitpnc1, Col5a2, Msh5, Plin2, Nipsnap1, Was, Rnf144b, Clptm1, Ppp2r5c, Smg7, Rragc,
Rasgef1a, Rcn2, Lsm14a, Aicda, Arhgap24, Ttl, Fzd7, Tyms, Ltbp2, St6galnac6, Nup98, Safb2, Pmp22, Tatdn1, Ppp2r2b, Grn, Aknad1, Selenon, Cd300lg, Add2, Mmp11, Rab5b, Sema3f, Cfap157, Ei24,
Ube2n, Satb2, Pou2f3, Selenof, Timm17a, Gabrb2, Tbk1, Chm, Nr1h2, Taf1, Timm23, Zfp143, Arrdc4, Setdb1, Glrx3, Srp19, Zfp345, Brinp2, Enox1, Dnmt3a, Mid1, Macrod2, Lyrm7, Pdlim7, Ikzf2,
Trh, Filip1l, Adamts19, Isx, Slc44a1, S100a1, Anapc16, Zkscan2, Eln, Slc24a2, Cdc25b, Fam229b, Map4k3, Cd244a, Klhdc8b, Strip1, Smad3, Stim2, Hif3a, Ier3, Tm6sf1, Agbl5, Dusp13, Brca1, Fhip2a,
Tfap2e, Dgka, Herpud2, Esyt2, Hmga2, Htatsf1, Ednrb, Tfip11, Hspb8, Med26, Il34, Nfic, Krt79, Ttk, Cilp, Adam22, Pak3, Tmem232, Tnfsf4, Ptprn2, Kyat3, Krt25, Grm1, Sh3gl2, Clmp,
Scn3a, Lgmn, Pdcd4, Cxcl17, Cep170, Plcxd3, C77370
